Organism: Rattus norvegicus
Source: Rat Genome Database disease ontology annotations
Evidence codes: ISO sequence orthology

Genes annotated directly (2):
- Bbs2: ISO from ClinVar PMID:11285252
- Mkks (MKKS centrosomal shuttling protein): ISO from ClinVar

Disease: Bardet-Biedl Syndrome 2/6, Digenic
Identifier: DOID:9000726
Parent terms: is a Bardet-Biedl syndrome 2; is a Bardet-Biedl syndrome 6
